Compound: ML059
Species: Homo sapiens
Database: Probes & Drugs

Targets (14):
- ALDH1A1 (aldehyde dehydrogenase 1 family member A1): biochemical pActivity 4.85
- ALOX15 (arachidonate 15-lipoxygenase): biochemical pActivity 4.5
- AMPC: biochemical pActivity 6.2
- APP (amyloid beta precursor protein): biochemical pActivity 5.85
- CSNK1A1 (casein kinase 1 alpha 1): biochemical pActivity 4.89
- CYP2C19 (cytochrome P450 family 2 subfamily C member 19): biochemical pActivity 4.4
- CYP2C9 (cytochrome P450 family 2 subfamily C member 9): biochemical pActivity 4.4
- CYP2D6 (cytochrome P450 family 2 subfamily D member 6 (gene/pseudogene)): biochemical pActivity 4.55
- CYP3A4 (cytochrome P450 family 3 subfamily A member 4): biochemical pActivity 5.0
- HSD17B10 (hydroxysteroid 17-beta dehydrogenase 10): biochemical pActivity 5.7
- MAPT (microtubule associated protein tau): biochemical pActivity 5.05
- NPSR1 (neuropeptide S receptor 1): biochemical pActivity 5.0
- SNCA (synuclein alpha): biochemical pActivity 5.75
- TSHR (thyroid stimulating hormone receptor): biochemical pActivity 4.4
